# protein import into nucleus, translocation (GO:0000060)

Organism: Danio rerio
Source: FishEnrichr library GO Biological Process GeneRIF Predicted zscore
Set type: genes predicted for the term from their co-expression with genes already linked to it

Genes (80):
slc16a1b sulf1 etv4 hes3 ube2ib utp25 hcfc1a arf1 jam3b gspt1l fgf3 e2f7 snai1a ctnnb2 ror2 prpf8 pard6gb prim1 cdh2 gpc4 ncaph fzd7a akt2 vangl2 gar1
efnb2b ybx1 ctnna1 elavl1a fbl lamb1a metap2b nucleolin dhfr hdac1 pcna alcamb dpy30 ddx39ab hells actl6a esco2 cdk2 foxc1a rarab cdx4 sec31a dld rock2a rad21a
selenoh ttk nog1 smo cdk1 gsc id1 snu13b foxi1 ajuba carm1 sae1 pes1 crabp2b nop10 ruvbl2 cad ssrp1a dvl2 wls unga ephb4b her8a wnt5b gata6
nolc1 ryk smarca4a yap1 smad5
